pelvis
Homo sapiens, Harmonizome dataset TISSUES Text-mining Tissue Protein Expression Evidence Scores

The inferior portion of the trunk of the body, bounded anteriorly and laterally by the two hip bones and posteriorly by the sacrum and coccyx. The pelvis is divided by a plane passing through the terminal lines into the pelvis major superiorly and the pelvis minor inferiorly. (BRENDA Tissue and Enzyme Source Ontology, BTO_0001006)

Set type: tissue
Association: protein-tissue associations from automated text-mining of biomedical literature
Measurement: association by text-mining

Genes (290):
APOLD1 SMUG1 ZNF135 KLK3 NOTCH1 PTH KRT7 ALPG ALPL ALPP CHRM3 PGRMC1 KRT20 SSPOP IMPACT AFP MSH2 UFL1 NCOA1 MLH1 FAM120A AMER1 TP53 AMD1 SALL4
CRP PAX8 ENO2 CD34 CALCA TAC1 PLEKHF1 TBX15 EWSR1 CD99 CHRM4 UNG SAMM50 BGLAP ARHGAP42 ALK SDHC TSHZ3 ALB SMR3A WNT7A TCHH SYP GNRH1 ASRGL1
NF1 LIF EXT1 FGFR3 TRPV1 SERPINB3 SDHB LARS1 HCN3 MSH6 TBKBP1 CHGA ASB12 ACP3 MIB1 MEGF6 CD68 AHSG UPK3A CD6 PMS2 SRY NXN TXNL4B CD79A
WFDC2 CLEC3A DKKL1 NCAM2 PGR TG CNN1 COL26A1 SETD1A CLEC2B SLC5A7 LIN52 CLEC10A TFE3 KIT PHC2 PGLS SLC10A1 PAX1 ANKLE2 UPK2 UROD NCAM1 CDX2 FAM215A
SDHD IGLV1-47 PTHLH F8 SST WT1 ESR1 PTGER4 REN TRAPPC2 SAMD8 TBPL1 TBX4 TACR1 MB HBA2 CLCN7 MKKS CDC27 BCS1L DSCR8 DYM TAGLN B4GALT5 KRT8
ZNF484 F3 CDKN2A KAT6B IGHG2 GSAP B2M EMX2 KRT34 CDAN1 APRT ERBB2 HBA1 JPT1 EHF RIN3 PRB2 INS TRAPPC10 PITX1 AKR7A2 CAPN1 A1BG CD59 SMARCAL1
GNB1 HTR3A CDH1 RAD51B TCIRG1 PAX2 MKRN1 AMH CALB2 PIDD1 PDLIM2 PLXNA1 SPSB1 CKAP2 APP UROS SETD2 NEDD8 VCP MEGF10 CA9 NDUFS3 HOXC10 GGT1 KLHL27
NRAS ADO KNTC1 REEP5 PTGER1 DMP1 FH PCYT1A EBP NKX2-1 HRAS POMC IGF1 F7 ODF2 MYH7 COL1A2 PRRC2A BRCA1 PTGFR MRAP LSS PROM2 FBXL20 MTSS1
MKI67 ATAD3C WIPF2 NME1 GRHL1 MT4 MLANA KLHL21 PDPN ABHD16A CA2 RALA REG1B BIN3 EDNRA PIK3C2A ADAR C1orf174 KRAS CAPN3 TACR2 SLC4A7 PAPSS2 HOXB7 IDS
ERC1 PPT2 ARL2BP MACC1 NAT10 LIPI PER1 FAM3C PBX3 AGT GSTM1 CDH16 IL13RA1 CRLF1 S100P TBX3 SLC17A5 CRIM1 PTPRC VAPA NUMBL CALD1 HOXD12 SLC25A1 PRRX1
GSTZ1 GNB1L SHBG DEGS1 AR IFNA2 IGLV5-52 MDM2 PCNA ANKH LPP ITCH CD4 GGT2P HBP1 ATP6V0C TRPC4AP AADACL3 CDK5R1 SEMA3A THUMPD1 GSTA3 GSTT4 PLAT GSTT1
IGF2 STAG2 CFH B3GAT1 FGF10 KLHL17 LRP5 TBX5 SHOX2 PBX2 PTGER2 DBH PAGE5 CTRC SPAG1
